Disease: mandibuloacral dysplasia type B lipodystrophy
Species: Homo sapiens
Database: Rat Genome Database disease ontology annotations
Description: A mandibuloacral dysplasia that has material basis in compound heterozygous mutation in the ZMPSTE24 gene on chromosome 1p34 and that is characterized by postnatal growth retardation, craniofacial anomalies such as mandibular hypoplasia, skeletal anomalies such as progressive osteolysis of the terminal phalanges and clavicles, and skin changes such as mottled hyperpigmentation and atrophy. The lipodystrophy is characterized by generalized loss of subcutaneous fat involving the face, trunk, and extremities.
Identifier: DOID:0081129
Synonyms: lipodystrophy type B associated with mandibuloacral dysplasia; MADB; Mandibuloacral Dysplasia with Type B Lipodystrophy
Parent terms: is a autosomal recessive disease; is a mandibuloacral dysplasia; is a lipodystrophy; is a Craniofacial Abnormalities
Evidence codes: EXP inferred from experiment; IAGP association of genotype and phenotype

Genes annotated directly (1):
- ZMPSTE24 (zinc metallopeptidase STE24): EXP from CTD; IAGP from ClinVar; IAGP from OMIM; 5 more
